# GGAAAGG

Organism: Mus musculus
Source: miEAA, miRBase Seed family mature

microRNAs (3):
- mmu-miR-7010-5p
- mmu-miR-7027-5p
- mmu-miR-7683-3p
